Organism: Homo sapiens
Source: Alliance of Genome Resources disease annotations
Evidence codes: IAGP association of genotype and phenotype

Associated genes (1):
- TLK2 (tousled like kinase 2): implicated, IAGP

Disease: autosomal dominant intellectual developmental disorder 57
An autosomal dominant intellectual developmental disorder that has material basis in heterozygous mutation in the TLK2 gene on chromosome 17q23.
Identifier: DOID:0061031
Synonyms: autosomal dominant mental retardation 57; INTELLECTUAL DISABILITY, AUTOSOMAL DOMINANT 57; MRD57
Parent terms: is a autosomal dominant intellectual developmental disorder
